adult optic chiasma glial cell
Drosophila melanogaster, Alliance of Genome Resources curated wild-type expression

Glial cell of the adult fly that is located in the optic chiasm (Tix et al., 1997). It develops from neuroblast DL1 (CP2) (Viktorin et al., 2013; Ren et al., 2018; Plazaola-Sasieta et al., 2019). Members of this group of glial cells are arranged in rows between successive dorsoventral sheets of intercrossing fibers of the outer and inner chiasmata (Edwards and Meinertzhagen, 2010; Tix et al., 1997).

Identifier: FBbt:00100525
Synonyms: adult optic chiasm glial cell; adult XG
Parent terms: is a anterior ectoderm derivative; is a adult optic lobe ensheathing glial cell
Child terms with annotated genes: adult outer optic chiasma giant glial cell (4); adult inner optic chiasma giant glial cell (20)

Genes expressed here (4):
- Dmtn (Dementin): (adult stage, in situ reporter) PMID:23409049
- vkg (viking): (adult stage, in situ reporter) PMID:25426014
- Ntan1 (N-terminal amidohydrolase 1): (adult stage, in situ reporter) PMID:29726932
- hoe1 (hoepel1): (adult stage, in situ reporter) PMID:29909983

Further genes annotated to more specific terms (18):
- alrm (astrocytic leucine-rich repeat molecule)
- nrv2 (nervana 2)
- Rab1 (Rab1)
- Rab10 (Rab10)
- Rab11 (Rab11)
- Rab14 (Rab14)
- Rab18 (Rab18)
- Rab2 (Rab2)
- Rab21 (Rab21)
- Rab3 (Rab3)
- Rab35 (Rab35)
- Rab39 (Rab39)
- Rab4 (Rab4)
- Rab5 (Rab5)
- Rab6 (Rab6)
- Rab7 (Rab7)
- Rab8 (Rab8)
- RabX6 (RabX6)
